Disease: amyotrophic lateral sclerosis type 2
Species: Homo sapiens
Database: Alliance of Genome Resources disease annotations
Description: An amyotrophic lateral sclerosis that has material basis in mutation in the alsin gene on chromosome 2.
Identifier: DOID:0060194
Synonyms: ALS2; amyotrophic lateral sclerosis 2; AMYOTROPHIC LATERAL SCLEROSIS TYPE 2, JUVENILE; juvenile amyotrophic lateral sclerosis 2
Parent terms: is a Juvenile Amyotrophic Lateral Sclerosis
Evidence codes: IAGP association of genotype and phenotype; IEA electronic annotation

Associated genes (2):
- ALS2CL (ALS2 C-terminal like): implicated via orthology, IEA based on Als2 (Dme)
- ALS2 (alsin Rho guanine nucleotide exchange factor ALS2): implicated, IAGP | implicated via orthology, IEA based on Als2 (Dme), Als2 (Mmu)
